Organism: Rattus norvegicus
Source: DrugCentral

Targets (10):
- Chrm2 (cholinergic receptor, muscarinic 2): pKi 8.4; gpcr
- Chrm1 (cholinergic receptor, muscarinic 1): pKi 7.51; gpcr
- Chrm5 (cholinergic receptor, muscarinic 5): pKi 8.89; gpcr
- Chrna2 (cholinergic receptor nicotinic alpha 2 subunit): pKi 6.68; ion channel
- Chrna4 (cholinergic receptor nicotinic alpha 4 subunit): pKi 6.23; ion channel
- Chrm4 (cholinergic receptor, muscarinic 4): pKi 5.59; gpcr
- Chrm3 (cholinergic receptor, muscarinic 3): pKi 8.89; gpcr
- Chrna3 (cholinergic receptor nicotinic alpha 3 subunit): pKi 5.96; ion channel
- Chrnb2 (cholinergic receptor nicotinic beta 2 subunit): pKi 6.68; ion channel
- Chrnb4 (cholinergic receptor nicotinic beta 4 subunit): pKi 5.32; ion channel

Compound: carbachol
